Organism: Homo sapiens
Source: DisGeNET, all sources
Class: Finding

Score 0.1 to 0.3 (6):
- ERCC8 (ERCC excision repair 8, CSA ubiquitin ligase complex subunit)
- ERCC6 (ERCC excision repair 6, chromatin remodeling factor)
- MAPT (microtubule associated protein tau)
- SOX10 (SRY-box transcription factor 10)
- POGZ (pogo transposable element derived with ZNF domain)
- NGLY1 (N-glycanase 1)

Disease: Decreased lacrimation
UMLS: C0235857
